LC4-1
Homo sapiens, Harmonizome dataset Sanger Dependency Map Cancer Cell Line Proteomics

cell line derived from B-Lymphoblastic Leukemia Tumour (Cell Model Passports, SIDM00549)

Link: https://cellmodelpassports.sanger.ac.uk/passports/SIDM00549
Set type: cell line
Association: gene-cell line associations by differential expression of genes across cell lines
Measurement: protein expression by mass spectrometry

Higher abundance (99):
- TRAPPC12 (trafficking protein particle complex subunit 12)
- MYO18A (myosin XVIIIA)
- TRAPPC1 (trafficking protein particle complex subunit 1)
- GBE1 (1,4-alpha-glucan branching enzyme 1)
- MCM5 (minichromosome maintenance complex component 5)
- BDH2 (3-hydroxybutyrate dehydrogenase 2)
- SERPIND1 (serpin family D member 1)
- GLDC (glycine decarboxylase)
- LOC102723922
- RPA1 (replication protein A1)
- NUDT21 (nudix hydrolase 21)
- ITIH2 (inter-alpha-trypsin inhibitor heavy chain 2)
- PALS1 (protein associated with LIN7 1, MAGUK p55 family member)
- NADK2 (NAD kinase 2, mitochondrial)
- PFKL (phosphofructokinase, liver type)
- STRBP (spermatid perinuclear RNA binding protein)
- TSLIG3B (tRNA splicing ligase complex subunit 3B)
- MEF2D (myocyte enhancer factor 2D)
- GBP6 (guanylate binding protein family member 6)
- MBLAC2 (metallo-beta-lactamase domain containing 2)
- COL1A2 (collagen type I alpha 2 chain)
- SERPINB9 (serpin family B member 9)
- COPS5 (COP9 signalosome subunit 5)
- RPS24 (ribosomal protein S24)
- CLEC11A (C-type lectin domain containing 11A)
- BMP2K (BMP2 inducible kinase)
- TRC-GCA13-1 (tRNA-Cys (anticodon GCA) 13-1)
- PIK3AP1 (phosphoinositide-3-kinase adaptor protein 1)
- ARPC3 (actin related protein 2/3 complex subunit 3)
- PARP1 (poly(ADP-ribose) polymerase 1)
- UHRF1 (ubiquitin like with PHD and ring finger domains 1)
- SF3B3 (splicing factor 3b subunit 3)
- PSMD3 (proteasome 26S subunit, non-ATPase 3)
- HNRNPM (heterogeneous nuclear ribonucleoprotein M)
- DCP1B (decapping mRNA 1B)
- PTPRJ (protein tyrosine phosphatase receptor type J)
- EFCAB5 (EF-hand calcium binding domain 5)
- ACSM4 (acyl-CoA synthetase medium chain family member 4)
- IGLL1 (immunoglobulin lambda like polypeptide 1)
- ERGIC1 (endoplasmic reticulum-golgi intermediate compartment 1)
- XRCC6 (X-ray repair cross complementing 6)
- PDSS2 (decaprenyl diphosphate synthase subunit 2)
- GLG1 (golgi glycoprotein 1)
- VTN (vitronectin)
- GOLGA5 (golgin A5)
- DDX39B (DExD-box helicase 39B)
- SMCHD1 (structural maintenance of chromosomes flexible hinge domain containing 1)
- KIF20B (kinesin family member 20B)
- DAGLB (diacylglycerol lipase beta)
- RUNX1 (RUNX family transcription factor 1)
- TFAM (transcription factor A, mitochondrial)
- ZNF557 (zinc finger protein 557)
- CBFB (core-binding factor subunit beta)
- NIPSNAP3A (nipsnap homolog 3A)
- THOC3 (THO complex subunit 3)
- APOC3 (apolipoprotein C3)
- BPGM (bisphosphoglycerate mutase)
- SSBP2 (single stranded DNA binding protein 2)
- APOM (apolipoprotein M)
- SMAP1 (small ArfGAP 1)
- PGM2 (phosphoglucomutase 2)
- ANKRD30B (ankyrin repeat domain 30B)
- HVCN1 (hydrogen voltage gated channel 1)
- ARPC4 (actin related protein 2/3 complex subunit 4)
- EIF4A3 (eukaryotic translation initiation factor 4A3)
- SNRPD1 (small nuclear ribonucleoprotein D1 polypeptide)
- NNT (nicotinamide nucleotide transhydrogenase)
- MOB2 (MOB kinase activator 2)
- PRDX1 (peroxiredoxin 1)
- BLM (BLM RecQ like helicase)
- APOE (apolipoprotein E)
- TRIM72 (tripartite motif containing 72)
- RPL35A (ribosomal protein L35a)
- NPR2 (natriuretic peptide receptor 2)
- HNRNPU (heterogeneous nuclear ribonucleoprotein U)
- NRF1 (nuclear respiratory factor 1)
- PSTPIP2 (proline-serine-threonine phosphatase interacting protein 2)
- TOP2B (DNA topoisomerase II beta)
- POLR2E (RNA polymerase II, I and III subunit E)
- XRCC5 (X-ray repair cross complementing 5)
- APOL4 (apolipoprotein L4)
- CDK2 (cyclin dependent kinase 2)
- ABCB10 (ATP binding cassette subfamily B member 10)
- STK38 (serine/threonine kinase 38)
- RNASEH2C (ribonuclease H2 subunit C)
- SMG1 (SMG1 nonsense mediated mRNA decay associated PI3K related kinase)
- RPS9 (ribosomal protein S9)
- RPL15 (ribosomal protein L15)
- F5 (coagulation factor V)
- TRMT2B (tRNA methyltransferase 2B)
- ELF1 (E74 like ETS transcription factor 1)
- UBASH3B (ubiquitin associated and SH3 domain containing B)
- C4A (complement C4A (Chido/Rodgers blood group))
- RCC2 (regulator of chromosome condensation 2)
- UPF2 (UPF2 regulator of nonsense mediated mRNA decay)
- PRPF8 (pre-mRNA processing factor 8)
- RNASEH2A (ribonuclease H2 subunit A)
- HADH (hydroxyacyl-CoA dehydrogenase)
- PCNT (pericentrin)

Lower abundance (99):
AAGAB ACTN1 ATP1B1 BSDC1 BTD CAVIN2 CCDC175 CCDC43 CDH2 CDK12 CDK5RAP3 CHMP5 CTNND1 CYCS DDRGK1 DDX55 DDX56 ECT2 ERCC3 EXOC5 GADD45GIP1 GLIPR2 GOLGB1 GTF2H1 HCCS
INIP INTS1 JMJD6 LIMD2 LIN7C LOC105371745 LPCAT1 LRPAP1 LRRC57 LRRC59 MIA3 MIB1 MRPL10 MRPL13 MRPL18 MRPL23 MRPL27 MRPL38 MRPL41 MRPL43 MRPL45 MRPL47 MRPL50 MRPL53 MRPS18A
MRPS18C MYADM MYO9B NDUFA10 NDUFA2 NDUFS5 NDUFV1 NDUFV2 NOL3 NOL7 NUCB1 PAK4 PARP4 PAXIP1 PDLIM2 PEX5 PIGT PINX1 PITPNM1 PKP3 PLBD2 PLD3 PLIN2 PTPRC RPE
RPF1 RRBP1 RXRB SCAF1 SCAMP4 SLC39A10 SLC52A2 SLC8A1 SMAD5 SPINT2 SRPRB STAMBPL1 STARD9 STX12 TICRR TMEM184C TNFRSF10B TOR1AIP2 TRIP11 TRIP4 UBE2G2 UNC119 WWOX ZNHIT6
